Organism: Mus musculus
Source: Gene Ontology annotations
Aspect: biological process
Evidence codes: IDA direct assay; IEA electronic annotation; IGI genetic interaction; IMP mutant phenotype; ISO sequence orthology

Genes annotated directly (11):
- Ghsr (growth hormone secretagogue receptor): acts upstream of or within, IMP (positively regulates insulin-like growth factor receptor signaling pathway) PMID:15070777
- Wnt1 (WNT family member 1): involved in, IEA; ISO
- Myorg (myogenesis regulating glycosidase (putative)): acts upstream of or within, IMP PMID:19706595
- Igf1 (insulin-like growth factor 1): involved in, IEA; ISO
- Ar (androgen receptor): acts upstream of or within, IMP (positively regulates insulin-like growth factor receptor signaling pathway) PMID:14676301
- Igfbp4 (insulin-like growth factor binding protein 4): acts upstream of or within, IGI with Igfbp3 PMID:16675541; IGI with Igfbp5 PMID:16675541
- Igfbp3 (insulin-like growth factor binding protein 3): acts upstream of or within, IGI with Igfbp4 PMID:16675541; IGI with Igfbp5 PMID:16675541 | involved in, IEA
- Ift88 (intraflagellar transport 88): acts upstream of or within, IMP (occurs in preadipocyte) PMID:19596798
- Phip (pleckstrin homology domain interacting protein): involved in, IDA PMID:17636024
- Cdh3 (cadherin 3): acts upstream of positive effect, ISO
- Igfbp5 (insulin-like growth factor binding protein 5): acts upstream of or within, IGI with Igfbp3 PMID:16675541; IGI with Igfbp4 PMID:16675541 | involved in, IEA

GO term: positive regulation of insulin-like growth factor receptor signaling pathway
Any process that increases the frequency, rate or extent of insulin-like growth factor receptor signaling.
Identifier: GO:0043568
Synonyms: positive regulation of IGF receptor signaling pathway; positive regulation of IGF receptor signalling pathway; positive regulation of insulin-like growth factor receptor signalling pathway; up regulation of insulin-like growth factor receptor signaling pathway; up-regulation of insulin-like growth factor receptor signaling pathway; upregulation of insulin-like growth factor receptor signaling pathway
Parent terms: is a positive regulation of signal transduction; is a regulation of insulin-like growth factor receptor signaling pathway
Regulates: positively regulates insulin-like growth factor receptor signaling pathway
